gei-8 (Nuclear receptor corepressor 1)
Caenorhabditis elegans, GTRD 18.06

Method: at least one ChIP-seq meta-cluster of the factor in the promoter, -1000 to +100 bp from the transcription start site

Bound genes (13):
- C06A1.9 (ncRNA)
- R10E11.10 (ncRNA)
- ZK994.t2 (tRNA-Lys)
- C10C6.8 (ncRNA)
- cbp-1 (Protein cbp-1)
- T03F7.14 (ncRNA)
- T03F7.8 (ncRNA)
- ZK994.7 (ncRNA)
- T06C12.16 (ncRNA)
- F35H8.t1 (tRNA-Arg)
- cdc-48.1 (Transitional endoplasmic reticulum ATPase homolog 1)
- rpl-3 (Large ribosomal subunit protein uL3)
- F35H8.10 (ncRNA)
